Organism: Rattus norvegicus
Source: Gene Ontology annotations
Aspect: molecular function
Evidence codes: IBA biological aspect of ancestor; IDA direct assay; IEA electronic annotation; ISO sequence orthology; TAS traceable author statement

Genes annotated directly (5):
- Pafah2: enables, IDA PMID:10085103; IEA
- Pafah1b2: enables, TAS PMID:9459487; IDA PMID:9660828; IBA; IEA
- Lcat (lecithin cholesterol acyltransferase): enables, IEA; ISO
- Pafah1b3: contributes to, IDA PMID:9660828 | enables, TAS PMID:9459487; IEA
- Pafah1b1: enables, TAS PMID:9459487

GO term: platelet-activating factor acetyltransferase activity
Catalysis of the reaction: 1-radyl-2-acyl-sn-glycero-3-phospholipid + 1-alkyl-2-acetyl-sn-glycero-3-phosphocholine = 1-alkyl-2-lyso-sn-glycero-3-phosphocholine + 1-radyl-2-acetyl-sn-glycero-3-phospholipid.
Identifier: GO:0047179
Synonyms: PAF acetyltransferase activity
Parent terms: is a acetyltransferase activity
